LRRC8B (Homo sapiens): relations recorded in curated interaction databases

LRRC8B interacts with ABCB9 (IntAct/BioGRID) [PMID 28514442, 33961781]; ADCK2 (IntAct/BioGRID) [PMID 28514442, 33961781]; ANO6 (IntAct/BioGRID) [PMID 28514442, 33961781]; ATP2A3 (IntAct/BioGRID) [PMID 28514442, 33961781]; CHPT1 (IntAct/BioGRID) [PMID 28514442, 33961781]; CUL3 (BioGRID) [PMID 25011449]; DOT1L (BioGRID) [PMID 35850772]; GP1BB (IntAct/BioGRID) [PMID 28514442]; KIF23 (BioGRID) [PMID 31586073]; LMBR1 (IntAct/BioGRID) [PMID 28514442, 33961781]; LRRC8A (IntAct/DIP/BioGRID) [PMID 24790029, 28514442, 33961781]; LRRC8C (IntAct/BioGRID) [PMID 28514442, 33961781]; LRRC8D (IntAct/BioGRID) [PMID 28514442, 33961781]; LRRC8E (IntAct/BioGRID) [PMID 28514442, 33961781]; MEN1 (BioGRID) [PMID 35850772]; MFAP3 (BioGRID) [PMID 33961781]; NPEPPS (BioGRID) [PMID 33961781]; PDE3B (IntAct/BioGRID) [PMID 28514442, 33961781]; RHBDD3 (IntAct/BioGRID) [PMID 28514442]; SLC25A17 (IntAct/BioGRID) [PMID 28514442, 33961781]; SLC44A1 (IntAct/BioGRID) [PMID 28514442, 33961781]; SUGT1 (IntAct/BioGRID) [PMID 25036637, 28514442, 33961781]; TM2D3 (IntAct/BioGRID) [PMID 28514442, 33961781]; TMEM164 (IntAct/BioGRID) [PMID 28514442, 33961781]; TMEM179B (IntAct/BioGRID) [PMID 28514442, 33961781].
LRRC8B interacts with TSPAN3 (IntAct/BioGRID) [PMID 28514442, 33961781]; TTYH1 (BioGRID) [PMID 33961781]; VIRMA (BioGRID) [PMID 29507755]; ZMYND8 (BioGRID) [PMID 31753913].
LRRC8B is in a complex with LRRC8A (CORUM) [PMID 26824658]; LRRC8C (CORUM) [PMID 26824658]; LRRC8D (CORUM) [PMID 26824658]; LRRC8E (CORUM) [PMID 26824658].